Both eyes affected by myopia 5843 3
Homo sapiens, Enrichr library UK Biobank GWAS v1

Set type: genes mapped to variants associated with a trait
Resource: https://www.ukbiobank.ac.uk/tag/gwas/

Genes (14):
C12orf75, CBLB, DNAH17-AS1, KRTAP19-8, LINC02898, LYPD6B, MAGEB18, NRG1, NRSN1, SNCAIP, TBATA, USP9X, VAV1, ZFC3H1
